'de novo' GDP-L-fucose biosynthetic process
Danio rerio, Gene Ontology annotations

The chemical reactions and pathways resulting in the formation of GDP-L-fucose from GDP-D-mannose via GDP-4-dehydro-6-deoxy-D-mannose, requiring the functions of GDP-mannose 4,6-dehydratase (EC:4.2.1.47) and GDP-L-fucose synthase (EC:1.1.1.271).

Identifier: GO:0042351
Synonyms: 'de novo' GDP-L-fucose anabolism; 'de novo' GDP-L-fucose biosynthesis; 'de novo' GDP-L-fucose formation; 'de novo' GDP-L-fucose synthesis; GDP-L-fucose biosynthesis, de novo pathway; GDP-L-fucose biosynthetic process, de novo pathway
Parent terms: is a GDP-mannose metabolic process; is a GDP-L-fucose biosynthetic process
Aspect: biological process
Evidence codes: IBA biological aspect of ancestor; IEA electronic annotation

Genes annotated directly (1):
- gmds (GDP-mannose 4,6-dehydratase): involved in, IBA; IEA
